Compound: 2-Imidazolidinethione
Species: Homo sapiens
Database: DSigDB
Evidence: PubChem bioassay activity

Targets (3):
- CHRM4 (cholinergic receptor muscarinic 4)
- NFE2L2 (NFE2 like bZIP transcription factor 2): Ratio Potency (uM) 64.8678 uM
- PTBP1 (polypyrimidine tract binding protein 1)
